Organism: Homo sapiens
Source: DoRothEA, low-confidence levels D and E
Confidence scale: A (highest, curated) to E (lowest, predicted from motifs or co-expression)

Confidence E, negative mode of regulation (517):
ABCD4, ACCS, ACOT7, ACSS2, ACVRL1, ADAD1, ADAMTS16, ADAMTS3, ADGRB2, ADGRF5, ADGRL2, AFAP1L2, AGFG2, AGPAT1, AGTR1, AHCTF1, AHCYL2, AIF1L, ALS2CL, ANKEF1, ANKIB1, ANKRD13A, ANKRD23, ANKRD66, ANO3,
ANO4, ANTXR1, ANXA3, APC, APLNR, AQP7, AR, ARF3, ARHGAP31, ARHGAP44, ARHGAP9, ARHGEF12, ARHGEF3, ASB12, ASS1, ATF7IP2, ATG101, ATP6V0D1, ATP6V1H, AVIL, AZU1, B3GALT5, BAHD1, BCL11A, BCL6B,
BHLHE23, BMP2K, BMP7, BOD1L2, BRSK1, BTBD2, BTNL9, C16orf89, C1orf115, CABP4, CACNA1B, CACNB2, CALN1, CAPN3, CASKIN2, CASQ1, CCDC117, CD300LG, CD36, CDC25B, CDC6, CDH5, CDK9, CDKN1A, CDKN2A,
CDX2, CDYL, CEACAM21, CEBPB, CELF3, CELSR3, CENPC, CES4A, CFAP45, CFAP92, CHRDL2, CHRM1, CHRNB1, CHST7, CISD1, CKM, CLCNKA, CLEC14A, CLIC5, CLOCK, CMTM4, CNIH4, CNTNAP3B, COL14A1, COQ8A,
CPSF4, CPZ, CRACR2B, CSDC2, CSRNP3, CST3, CTXN1, CTXN2, CUL3, CUZD1, CYP26C1, CYP39A1, CYTH3, DAPK1, DDX11, DDX43, DDX55, DEFA1, DENND5A, DHRS4L2, DLC1, DNAI3, DOCK11, DOCK5, DOCK6,
DPRX, DST, DYRK2, EBF3, EDC3, EDNRB, EEF1G, EFNB1, EFNB2, EIF3B, ELL, ELN, ELOC, EME2, EML2, ENAH, ENHO, ENOX2, EPAS1, EPB41L4B, EPHB4, ETF1, ETNK2, ETS1, ETV6,
EXOC6, FAM89A, FARSA, FBXL16, FGD1, FGD2, FGF8, FHL1, FHOD3, FKBP10, FKRP, FN3K, FNIP2, FOLR3, FOXD4, FOXD4L3, FOXD4L5, FOXD4L6, FOXF1, FOXP1, FSTL1, FUT1, FUT6, FZD4, GAS7,
GBA1, GDPD1, GFI1, GFOD1, GIMAP6, GIMAP7, GIT2, GLIPR2, GLRA4, GNAI1, GOT2, GPBP1L1, GPM6B, GPR20, GPR78, GRIK4, GRIN2A, GRM4, GRWD1, GSTM2, HAS2, HDAC9, HEG1, HMGB1, HNF4G,
HOMER3, HSD17B1, IGF2, IGFBP5, IGSF8, IL32, INHA, INS-IGF2, IPO13, IRAK3, ITGA6, ITLN2, ITPKA, JPT2, KANK2, KANK4, KCNE1, KCTD11, KCTD15, KDELR1, KDELR3, KDM2A, KDR, KIAA0319L, KIAA1755,
KIF17, KIFBP, KIRREL1, KLHL25, KLK13, KLK6, KMT5A, KRIT1, LAMA2, LCN10, LCN6, LDHA, LGI4, LGR6, LILRA1, LILRA2, LILRA6, LMNB2, LMNTD1, LOXL2, LRIT3, LRRC23, LRRC8C, LY6E, LYSMD3,
MAEA, MAGEC1, MAGEC2, MAMSTR, MAP3K3, MATN4, MCUB, MDGA1, MEA1, MED16, MEF2D, MIGA2, MLLT11, MLLT3, MLPH, MMD2, MME, MOB3C, MOBP, MSH6, MYLK, MYO15A, NCCRP1, NCDN, NDUFAF6,
NEK3, NES, NFATC4, NHERF2, NHS, NISCH, NLGN2, NLGN4Y, NOVA2, NPNT, NRG2, NUP37, NUPR2, OBSL1, OLFM1, OPRK1, OR10V1, OR1M1, OR5AN1, OR7A10, OR7A17, OR7C1, OR7C2, OR7D4, OR7E24,
OR7G1, OR7G3, P2RY1, PAFAH2, PALM, PARPBP, PARVG, PCDH1, PDE3B, PDE4C, PDE4D, PDGFRA, PDK2, PDK3, PDP1, PDSS1, PFKFB4, PGGHG, PHF23, PHIP, PHLDB1, PHLPP1, PIK3CD, PKD1L2, PKMYT1,
PLEC, PLEKHG2, PLEKHH3, PLIN5, PLXNA1, PLXNB1, PLXND1, PMP22, PNPLA6, PODXL, POLR1B, PORCN, PPIH, PPP1R13B, PPP1R36, PPP1R37, PPP2R3A, PREX1, PRKAR2B, PRKD2, PRKG1, PRMT8, PRPS1, PRR14, PRR16,
PRR29, PRRC2A, PRTG, PSCA, PSMA1, PSMG1, PSPH, PTCD1, PTMS, PTPRB, PWWP2A, RAB38, RAB4B, RAD51D, RAI1, RAI2, RARRES1, RASGRF2, RBPJ, RDH5, RFLNB, RFPL1, RFPL2, RHOC, RND3,
ROBO3, RPS9, RRBP1, RTL4, RUNX1T1, SCAND3, SCART1, SCUBE2, SDAD1, SDHB, SDR42E1, SEC16A, SEC22C, SELENOP, SEMA3B, SEMA3G, SEMA4B, SEMA6D, SEPTIN12, SERPINB6, SH2D3C, SH3BP4, SHANK3, SHC1, SHE,
SIGIRR, SLC12A1, SLC13A4, SLC17A7, SLC22A12, SLC22A31, SLC22A7, SLC25A27, SLC25A28, SLC27A2, SLC2A10, SLC2A4RG, SLC35G5, SLC66A1, SLC75A1, SLIT2, SMAD6, SMC4, SMIM17, SMIM22, SMPD1, SMS, SOCS2, SOX9, SPDYE2B,
SPECC1, SPIN2B, SPMIP9, SPN, SPNS2, SPRY2, SPTAN1, SPTBN1, SRF, ST3GAL5, STOML1, SYDE1, SYK, SYNJ1, SYT2, SYT7, TANC1, TAOK1, TAS2R10, TBX2, TBX5, TCEAL8, TEAD1, TEK, TFR2,
TGFB1, TGIF2, TGIF2-RAB5IF, THAP10, THOP1, TINAGL1, TJP1, TMED1, TMEM100, TMEM115, TMEM181, TNFRSF19, TNNC2, TNS4, TOB1, TP53, TP73, TRAPPC10, TRAPPC5, TREML1, TRH, TRIM72, TRMT44, TRPC5, TRPV2,
TSEN2, TSPAN9, TSPOAP1, TUBGCP4, TYR, UBAP1, UBE2C, UNC5C, UPF2, USP2, USP54, USPL1, VPS11, VSIG10L, VSIR, WDR45, WDR6, WFDC2, WNT6, YAP1, YWHAB, ZBTB46, ZBTB5, ZDHHC8, ZEB1,
ZFP36, ZMIZ1, ZMYND11, ZNF285, ZNF445, ZNF558, ZNF580, ZNF646, ZNF668, ZNF697, ZNF804B, ZNF808, ZNF853, ZSCAN29, ZSCAN9, ZXDB, ZYX

Transcription factor: TBX3 (T-box transcription factor 3)
